# cardiomyopathy, dilated, 2G

Organism: Homo sapiens
Source: GenCC gene-disease validity submissions

Genes (1):
- LMOD2 (leiomodin 2): strong (autosomal recessive, Ambry Genetics); definitive (autosomal recessive, ClinGen) PMID:26487682 PMID:26873245; strong (autosomal recessive, Labcorp Genetics (formerly Invitae)) PMID:31517052 PMID:34888509; definitive (autosomal recessive, G2P) PMID:31517052 PMID:34888509

Identifier: MONDO:0030887
